GO term: small ribosomal subunit rRNA binding
Species: Dictyostelium discoideum
Database: Gene Ontology annotations
Description: Binding to small ribosomal subunit RNA (SSU rRNA), a constituent of the small ribosomal subunit. In S. cerevisiae, this is the 18S rRNA.
Identifier: GO:0070181
Synonyms: 18S rRNA binding; SSU rRNA binding
Parent terms: is a rRNA binding
Aspect: molecular function
Evidence codes: IBA biological aspect of ancestor

Genes annotated directly (2):
- DDB_G0269762 (hypothetical protein): enables, IBA
- utp23 (FCF1 family protein): enables, IBA
